Organism: Mus musculus
Source: miEAA, NPInter mature

microRNAs (8):
mmu-miR-182-5p, mmu-miR-409-3p, mmu-miR-6370, mmu-miR-665-3p, mmu-miR-6901-5p, mmu-miR-7220-3p, mmu-miR-9-3p, mmu-miR-96-5p

microRNA set: Tspan9
